Organism: Homo sapiens
Source: Enrichr library HuBMAP ASCTplusB augmented 2022
Set type: marker genes of a cell type
Resource: https://hubmapconsortium.github.io/ccf-asct-reporter/

Genes (102):
- AADAC (arylacetamide deacetylase)
- ABCC6P1 (ATP binding cassette subfamily C member 6 pseudogene 1)
- ACE2 (angiotensin converting enzyme 2)
- ADGRG7 (adhesion G protein-coupled receptor G7)
- ADH1C (alcohol dehydrogenase 1C (class I), gamma polypeptide)
- AGR3 (anterior gradient 3, protein disulphide isomerase family member)
- AKR1B10 (aldo-keto reductase family 1 member B10)
- ALDOB (aldolase, fructose-bisphosphate B)
- ALPI (alkaline phosphatase, intestinal)
- ANPEP (alanyl aminopeptidase, membrane)
- APOA1 (apolipoprotein A1)
- APOA4 (apolipoprotein A4)
- APOB (apolipoprotein B)
- APOBEC1 (apolipoprotein B mRNA editing enzyme catalytic subunit 1)
- APOC3 (apolipoprotein C3)
- BTNL3 (butyrophilin like 3)
- C11orf86 (chromosome 11 open reading frame 86)
- C1orf115 (chromosome 1 open reading frame 115)
- C3orf85 (chromosome 3 open reading frame 85)
- CA2 (carbonic anhydrase 2)
- CCL25 (C-C motif chemokine ligand 25)
- CLCA1 (chloride channel accessory 1)
- CLDN3 (claudin 3)
- CLRN3 (clarin 3)
- CPS1 (carbamoyl-phosphate synthase 1)
- CYP2C18 (cytochrome P450 family 2 subfamily C member 18)
- CYP2C19 (cytochrome P450 family 2 subfamily C member 19)
- CYP2J2 (cytochrome P450 family 2 subfamily J member 2)
- CYP3A4 (cytochrome P450 family 3 subfamily A member 4)
- DDC (dopa decarboxylase)
- DEFA5 (defensin alpha 5)
- DEFA6 (defensin alpha 6)
- DMBT1 (deleted in malignant brain tumors 1)
- EPB41L3 (erythrocyte membrane protein band 4.1 like 3)
- ERICH4 (glutamate rich 4)
- FABP2 (fatty acid binding protein 2)
- FAM3D (FAM3 metabolism regulating signaling molecule D)
- FLRT3 (fibronectin leucine rich transmembrane protein 3)
- GATA6 (GATA binding protein 6)
- GATM (glycine amidinotransferase)
- GBA3 (glucosylceramidase beta 3 (gene/pseudogene))
- GIPC2 (GIPC PDZ domain containing family member 2)
- GPA33 (glycoprotein A33)
- GPD1 (glycerol-3-phosphate dehydrogenase 1)
- GSTA1 (glutathione S-transferase alpha 1)
- GSTA2 (glutathione S-transferase alpha 2)
- GUCY2C (guanylate cyclase 2C)
- HEPACAM2 (HEPACAM family member 2)
- HNF4G (hepatocyte nuclear factor 4 gamma)
- ISX (intestine specific homeobox)
- ITLN1 (intelectin 1)
- KRT20 (keratin 20)
- LRATD1 (LRAT domain containing 1)
- MALRD1 (MAM and LDL receptor class A domain containing 1)
- MEP1A (meprin A subunit alpha)
- MEP1B (meprin A subunit beta)
- MGAM (maltase-glucoamylase)
- MGAM2 (maltase-glucoamylase 2 (putative))
- MME (membrane metalloendopeptidase)
- MOGAT2 (monoacylglycerol O-acyltransferase 2)
- MS4A8 (membrane spanning 4-domains A8)
- MTTP (microsomal triglyceride transfer protein)
- MUC13 (mucin 13, cell surface associated)
- MYO1A (myosin IA)
- MYRFL (myelin regulatory factor like)
- NAT2 (N-acetyltransferase 2)
- NPNT (nephronectin)
- NR1H4 (nuclear receptor subfamily 1 group H member 4)
- OLFM4 (olfactomedin 4)
- OTC (ornithine transcarbamylase)
- PHGR1 (proline, histidine and glycine rich 1)
- PIGR (polymeric immunoglobulin receptor)
- PLA2G12B (phospholipase A2 group XIIB)
- PLA2G2A (phospholipase A2 group IIA)
- PNLIPRP2 (pancreatic lipase related protein 2 (gene/pseudogene))
- PTPRD (protein tyrosine phosphatase receptor type D)
- RBP2 (retinol binding protein 2)
- REG1A (regenerating family member 1 alpha)
- REG3A (regenerating family member 3 alpha)
- RNF128 (ring finger protein 128)
- RNF186 (ring finger protein 186)
- S100G (S100 calcium binding protein G)
- SACK1B (scaffolding CK1 anchoring protein B)
- SEC16B (SEC16 homolog B, endoplasmic reticulum export factor)
- SELENOP (selenoprotein P)
- SEMA6D (semaphorin 6D)
- SI (sucrase-isomaltase)
- SLC26A3 (solute carrier family 26 member 3)
- SLC2A2 (solute carrier family 2 member 2)
- SLC40A1 (solute carrier family 40 member 1)
- SLC4A4 (solute carrier family 4 member 4)
- SLC5A1 (solute carrier family 5 member 1)
- SLC6A19 (solute carrier family 6 member 19)
- SOWAHA (sosondowah ankyrin repeat domain family member A)
- SULT1E1 (sulfotransferase family 1E member 1)
- TM4SF4 (transmembrane 4 L six family member 4)
- TM6SF2 (transmembrane 6 superfamily member 2)
- TMEM37 (transmembrane protein 37)
- TRIM15 (tripartite motif containing 15)
- TSPAN12 (tetraspanin 12)
- UGT2A3 (UDP glucuronosyltransferase family 2 member A3)
- UGT2B7 (UDP glucuronosyltransferase family 2 member B7)

Gene set: absorptive - Small Intestine
